# muscle cell cellular homeostasis

Organism: Drosophila melanogaster
Source: Gene Ontology annotations
Aspect: biological process
Evidence codes: IEA electronic annotation; IGI genetic interaction; IMP mutant phenotype

The cellular homeostatic process that preserves a muscle cell in a stable functional or structural state.

Genes annotated directly (32):
- Cam (Calmodulin): involved in, IGI with Dys PMID:21256839
- capt (capulet): involved in, IGI with Dys PMID:21256839
- chif (chiffon): involved in, IGI with Dg PMID:21256839; IGI with Dys PMID:21256839; IMP PMID:21256839
- dah (discontinuous actin hexagon): involved in, IEA
- Dg (Dystroglycan): involved in, IMP PMID:17215867; IMP PMID:17881734; IMP PMID:21256839
- Dyb (Dystrobrevin): involved in, IEA
- Dys (Dystrophin): involved in, IMP PMID:17215867; IMP PMID:17543506; IMP PMID:21256839; IEA
- dysc (dyschronic): involved in, IGI with Dg PMID:21256839; IGI with Dys PMID:21256839; IMP PMID:21256839
- Fhos (Formin homology 2 domain containing): involved in, IGI with Dg PMID:21256839; IGI with Dys PMID:21256839; IMP PMID:21256839
- Fkbp14 (FK506-binding protein 14): involved in, IGI with Dg PMID:21256839; IMP PMID:21256839
- Gyf (Gigyf): involved in, IGI with Atg1, Atg13 PMID:26086452
- Itgbn (Integrin betanu subunit): involved in, IGI with Dg PMID:21256839; IGI with Dys PMID:21256839
- l(2)k09848 (lethal (2) k09848): involved in, IGI with Dg PMID:21256839; IGI with Dys PMID:21256839; IMP PMID:21256839
- Lis-1 (Lissencephaly-1): involved in, IGI with Dys PMID:21256839; IMP PMID:21256839
- mbl (muscleblind): involved in, IGI with Dg PMID:21256839; IGI with Dys PMID:21256839; IMP PMID:21256839
- mib2 (mind bomb 2): involved in, IMP PMID:17954605; IMP PMID:18216171
- mt:ATPase6 (mitochondrial ATPase subunit 6): involved in, IMP PMID:16421301
- N (Notch): involved in, IMP PMID:29629869
- nAChRalpha6 (nicotinic Acetylcholine Receptor alpha6): involved in, IMP PMID:21256839
- Nrk (Neurospecific receptor kinase): involved in, IGI with Dg PMID:21256839; IGI with Dys PMID:21256839; IMP PMID:21256839
- Pgk (Phosphoglycerate kinase): involved in, IGI with Dg PMID:21256839
- Rack1 (Receptor of activated protein kinase C 1): involved in, IGI with Dg PMID:21256839; IGI with Dys PMID:21256839
- robo1 (roundabout 1): involved in, IGI with Dg PMID:21256839; IGI with Dys PMID:21256839
- sesB (stress-sensitive B): involved in, IMP PMID:16421301
- SP2353 (SP2353): involved in, IGI with Dg PMID:21256839; IMP PMID:21256839
- TER94 (Transitional endoplasmic reticulum 94): involved in, IMP PMID:26167652
- tn (thin): involved in, IMP PMID:23071324
- uif (uninflatable): involved in, IMP PMID:21256839
- up (upheld): involved in, IMP PMID:2124273; IMP PMID:7781915
- vimar (visceral mesodermal armadillo-repeats): involved in, IGI with Dg PMID:21256839; IMP PMID:21256839
- wupA (wings up A): involved in, IMP PMID:410901
- zfh1 (Zn finger homeodomain 1): involved in, IMP PMID:29629869

Identifier: GO:0046716
Parent terms: is a cellular homeostasis
